Organism: Homo sapiens
Source: ChIP-Atlas target genes
Method: ChIP-seq peaks within 1 kb of the transcription start site, averaged over public experiments; at most 1,000 genes are listed

Genes ranked by mean peak score (1000):
NPAS4 XKR7 SPATC1L IQSEC3 LDAH SP2 LRRC61 ACTR3C POLG CELSR3 MTRNR2L2 MRPS23 ASPSCR1 ASB1 USP32 GLRA1 MTRNR2L8 HTR5A RNF14 FCSK ADRM1 ENSA FBXW8 RAB37 TSEN54
CASKIN2 DPY19L4 CX3CL1 FXYD3 DHX36 CPLX2 KDM3A LTV1 WWOX MPZL3 EPHA10 EEF1AKMT2 STX16 L1CAM LRRC59 HAAO DZIP3 CIP2A NCOA3 BRWD1 NKIRAS2 DNAJC7 ARFGEF2 ARMC9 LZTS3
POLR3E PFDN4 YIPF4 CHGB STAT5B CD2AP MC1R DCAF7 ZNF217 RDH14 SELENOW MTRR FASTKD3 PSMD6 USP10 HEATR5A SPAG7 CYP51A1 RBM42 ZNF687 LRP6 EVA1A APPBP2 THUMPD2 BARHL1
DNM2 BRIP1 ZSCAN25 MRPS33 POP7 COA8 BAG5 RABGGTA CCDC88A YPEL5 CIB2 CCDC107 ARMC8 EPM2A POLR2J3 PRKAR1A SLC2A4RG RAB5B ESCO1 CILK1 ZSCAN12 HEBP2 RASL11A REX1BD VPS72
SMOC1 DDX5 PCID2 CUL4A MYH7 RGS9 PARD6B SP1 RHOT1 SNAP25 EAPP LRCH3 CDC73 RPS29 NFE2L2 ZNF782 ZNF3 IDH1 REPS1 NBPF1 C16orf46 BAIAP2 NEURL2 CTSA PPM1D
RFX1 ADPGK AKAP1 ZBTB34 ACSS1 BANP TMEM242 WDR37 UBFD1 EARS2 GOPC BCL2L1 SRRT NPPB DNMT3A TAF9 RAD17 AK6 RPS21 NUP153 SEC23A NKD1 FBXO31 SPOP VPS45
METTL8 DCAF17 NOC3L NRSN2 MRPL58 KIF1B PRKACB HOOK2 CLTC LUC7L PLA2G15 SULT1A4 SULT1A3 AJUBA MTF2 SST EXOC3L4 KBTBD7 ST3GAL5 NLK GTF2IRD2B GINS1 CXXC1 SLC35D1 HIPK1
NUCKS1 MTUS1 ARHGEF7 THYN1 NME1-NME2 NME1 CA5A ACAD8 CAMTA2 DENND6A TATDN3 NSL1 NIPAL2 ERLEC1 ASB3 YWHAQ RNF149 USP11 SH2B1 ITPA ZNF564 MNAT1 FBLN1 ZNF623 PCBP2
GARS1 SEMA4B CFAP418 ABCC6 ARHGEF12 MED23 DMKN ADAP1 SLC33A2 CYP27A1 ATP5F1E CCNI PRR5 CTNNB1 VIRMA PYROXD1 DNAJC22 CDC14B ATAD2 STK39 SULF2 MAF1 CRYM SLC12A4 JUP
TRIM37 SRCIN1 CPPED1 NDUFS7 MXD3 NAF1 PTK6 PLEKHG6 NRAS CLDN1 ROMO1 NFS1 PSMD11 SMPDL3A MAT2A ID1 ATP6V0A1 ATP8B2 STAG1 ETFB ASMTL ASB6 MVD NRL ATG101
PDCD4 IRF9 PSMF1 PIK3CB INSIG2 GTF3C3 GHRL FAAP20 PKP4 MRPS31 EFCAB13 DHRS4 TUBE1 FNIP1 FAM229B DCAF11 CTDP1 TM9SF1 MRPL40 HIRA HDAC2 COQ5 SLC35A1 RNASEH1 NME2
TAF3 NFILZ ATP7B ALG11 FAM227B DTWD1 DNAJC28 CDK6 IST1 CFL2 ZNF133 CEP112 ACYP2 SND1 BHLHA15 NPC2 ISCA2 LCAT CLTCL1 RBMS1 HNRNPR LITAF HACE1 YARS1 S100PBP
RPS7 PELO ITGA1 GALK1 DCLRE1B AP4B1 ZNF526 KATNBL1 DEDD2 ARL14EP ZKSCAN2 TMEM38A SMIM7 CKAP2L VPS35L EXD2 HES6 DSTYK APOA1 RNF216 RNF2 KDM1A SOS1 NT5C TUBB2A
GPER1 TDRKH NDUFAF5 ESF1 DRG2 ALAD IQGAP2 BLOC1S5 KANSL3 CAPNS1 CIZ1 PHF10 LATS1 CPSF4L B4GALT5 SEPTIN9 TUFM PCCA HES3 DCAF10 TACO1 KIF16B GTF2IRD2 AGT PEX3
COX20 ADAT2 KMT2D VAMP5 NUF2 AIG1 MAPK8IP2 CDKN2AIP SLC39A3 ART5 SLC24A1 INTS14 CDC42EP2 TTC28 NUS1 MAP3K3 SLC2A10 FOXN2 DRG1 DFFA NOTCH2NLC CHMP4A UBE2Z AFTPH LRMDA
UROC1 SEC14L1 KATNA1 TOX4 RAB2B GDPD1 RPS14 DCTN1 NFATC4 PNPO MYC CTXN1 CDK5RAP1 C12orf57 ZNF148 ANKHD1-EIF4EBP3 ANKHD1 SRRM3 SNX16 DARS1 TRIM14 BCAS3 ATXN7L2 SNRPE AKAP19
TUBD1 TRMT11 RPS6KB1 AP3M1 ADK ASXL1 VCF1 MTNAP1 TOR1AIP1 PSME4 PIKFYVE ATP5F1B ZC3H7A SLC12A9 TCF3 CCDC59 CARMIL2 ARHGEF1 ABHD3 TSGA10 C2orf15 DGKD CYB5A KPNA5 CALM2
AGMAT ADAM17 TYSND1 FER EVI5 JPT1 PLXNB1 ZNF787 COCH NECAP2 KCTD18 STK11 RTN4 MST1 EDC3 DCP1A LSR ZNF639 TDG TBPL1 CCDC92B METTL9 GSTA4 ATXN2L LINS1
GDAP1L1 ASB7 ADH5 PET117 LMAN2L KAT14 BLOC1S4 ZNF582 TRAPPC9 LHFPL5 COMMD1 CCT4 MRPL39 HDAC11 MTIF2 RAB11A PLEKHM3 NR0B2 MMP24 ESPL1 DUS1L TBX6 RANBP3 DRAM1 NDUFA10
MOB1B DUSP1 APOL1 RPS8 RAB23 MAPK1 ZHX1-C8orf76 ZHX1 MTIF3 ZSWIM4 TDP2 ACOT13 TIPARP SDCBP2 ATF7-NPFF ATF7 MRPL28 DSTN C6orf89 RBM25 MAP3K2 SUPT20H SLC25A25 NAIF1 RPS19
HEXA IFT38 SLC25A19 CHCHD3 MYH7B GSS EXOC2 CYTH1 BTF3 PVALEF LMTK1 TEX10 SNAP47 SLC45A4 SLC25A51 OVCA2 MAP3K10 JMJD4 USP15 TIGD1 EIF4E2 DNAH10 LCA5 RIPOR1 DNAJC6
ZNF655 ZNF319 USP8 USB1 SNRPB2 MTMR2 CFLAR ZNF76 SURF6 CNPY2 BAG6 SLC25A21 FAM234A SLC27A4 PUS10 PEX13 DDX59 PDE8A KATNAL1 TMEM263 MATN3 CCDC42 PRMT5 AP3S2 CTTNBP2NL
TRIM52 STX17 RBSN ZCCHC3 TSEN15 RIPK2 NPM1 CHLSN PGM2L1 NAPB USP30 DDX50 SNX13 RHBDD1 IRS1 HIC2 CHMP3 SPSB2 RNF213 ORC2 LBX2 HS3ST2 C15orf61 CCNC ZNF16
BDH1 SPRYD7 GOT2 ZNF48 OGDHL TMEM35B TBC1D13 RTEL1 MED30 IPO4 ERCC3 ZNF786 ISOC1 SLC25A42 CIC QNG1 ANKRD36 RRM2B LNPEP SLC38A10 BFSP1 ABI2 UTP3 RMDN2 PROC
NABP1 KCNH1 NFKBIA MLLT6 TANGO6 NUP54 REV3L FAM133B ZNF572 YWHAZ RIN3 ZNF770 UNC80 TMEM44 STMN3 PHOSPHO2 CFAP210 PERCC1 FYRD1 SFT2D2 RSRC1 NOLC1 MFF MARCHF4 ZNF629
NDUFAF1 LRRC1 COX16 CDC5L AGXT ZMPSTE24 WBP2 TAMM41 SRSF1 POLDIP3 GPT2 EIF2D CCAR2 USP12 SCRT1 ARRB1 TMEM167B MIA2 INTS12 GSTCD RBPJL NRBP1 MKS1 RBP5 NOXA1
NAA20 MANEA SNRNP25 POLR3K MLLT11 GSDMD CDC42SE1 ARL4D WEE1 WDR18 CANT1 IFNAR1 GAMT DHCR7 AP5Z1 SCRN2 CUX1 CPSF1 MIS18BP1 RBM45 MRPL44 IL27RA EPHB4 CFB UGP2
TCAF2 MICU3 UBE2Q1 PPIP5K2 PCGF1 GIN1 FAM217B ALS2 TMEM106B RBBP6 CBS ARHGAP19 ZNF337 WASHC5 NSMCE2 MRPL21 IGHMBP2 TGIF2 SNRNP48 PRTG WDFY1 TOR4A NRTN CRH CLASP2
CHD8 NOL11 IDUA CLDN23 STIP1 ST3GAL2 FBXO33 FANCA MATCAP2 TFR2 HEXIM1 GPSM2 TOP3B LRRC37B FCGRT ABHD4 SERPINF2 CHRNB2 C22orf39 DYNLT2 ERMARD CYB5R4 WDR59 RPS20 NR1H3
CLSPN ACP2 USPL1 PRPF6 HMGB1 GNAS C1orf174 BARD1 MAD2L1 JAG1 DTD2 ABHD2 DDX1 SLC16A3 BCL7B RPL10A REL RAD54L2 PRADC1 CCT7 ATRN ZNF69 SLC9A8 MRPS2 PIERCE1
RTKN PRKACA HACL2 GINS4 DMTN TMEM182 NDUFS3 SLC67A2 KBTBD4 COIL CDC37 ABT1 NCAPH RTF2 FOSL1 SIK2 CLN3 AZIN1 ZNF487 NFU1 FZD5 APOBEC3F AARS2 ZC3H6 TOB2
PSMG3 HPCAL1 CRB1 BNIP1 ARL2 ZNF250 NCOA2 DNTTIP2 ANK1 UBC NDRG1 OSBPL8 HPN DYNC2I1 ZCWPW2 HBP1 AZI2 ANKRD36C WASHC1 SEC11A REXO4 PABPC1 HMGN4 DUSP22 AK3
MISP3 EVA1B ZNF827 UBXN7 SYF2 SLC7A6OS PRMT7 METTL14 CEBPB TAF1B RCBTB2 MFSD12 MAP1S DCP1B SLC44A1 RNF31 PSME2 PRPSAP1 LAMTOR5 GINS3 TAB1 RGMB RANBP2 LOC112577592 SRXN1
TCAIM HECTD1 TCIRG1 SCO1 LYST COPS7B AGK ADPRM ZDHHC1 TEFM R3HCC1 TRIM33 STIM2 SKIDA1 NEDD8-MDP1 NEDD8 KLC2 GMPR2 ABCG8 ABCG5 ZNF593 ZNF34 USP37 KDSR CNOT9
C1orf232 ABCB10 ZSCAN29 ZNF219 TUBGCP4 TMEM179B SERPINF1 SERPINB9 KIF3B D2HGDH KISS1R JRK JAML SF3A3 RALGAPA2 GTF2H2C_2 ETV4 TRIM74 SHLD2 LFNG GLUD1 USP4 SDC1 NELFCD MAT2B
HPCA CCDC57 C6orf136 SVIL RBP4 NTSR2 TRIP4 TMEM41A SPATA24 LINGO1 RRBP1 DENND4A CHRM4 ALKBH3 SLC29A2 SCFD1 DMAC2 ANXA4 YAE1 TF KCTD14 FILIP1L ZNF335 UQCC1 PEAK1
HMG20A ANKRD65 RAD52 FGD4 VPS13C SNX17 EIF2B4 APMAP ZNF180 SSBP1 NEK2 RBBP5 PTPN4 PARL MYL12B ACTR3 SMG8 RNMT PHF3 FANCL MIMS1 ZSWIM3 ELP5 CTDNEP1 ANXA7
ACOT8 ZMYM1 ZKSCAN5 OTUD7B H2AC19 H2AC18 CSTF1 C1GALT1 AURKA RNASET2 HLCS CCT8 TMEM181 TMC7 SOS2 SLC35A3 NCBP3 PTCD2 MRPS27 FADS2 FADS1 AURKAIP1 ANP32E ZCCHC4 FBXL12
TSLIG3B ZNF341 STAT1 SEC22C NKTR MAPK14 DHX40 DHRS4L2 ATXN1L SLX1B SLX1A GFI1 BOLA2B BOLA2 HDDC2 NDUFS1 MRTFB EEF1B2 APOB TRAPPC3 TMEM98 BATF2 MRPL10 LRRC46 GCH1
ADD3 U2SURP TEX14 RAD51C COXFA4L3 ZMYND8 VRK2 SLC22A4 SCPEP1 GHDC DUS4L-BCAP29 DUS4L COG5 SPAST PRKCE DHRS13 AAR2 TANK FAM177A1 DIS3L2 C1GALT1C1L AOX1 ZNF549 VARS1 UIMC1

Factor: ZBTB7B (zinc finger and BTB domain containing 7B)
